response to biotin
Canis lupus familiaris, Gene Ontology annotations

Any process that results in a change in state or activity of a cell or an organism (in terms of movement, secretion, enzyme production, gene expression, etc.) as a result of a biotin stimulus.

Identifier: GO:0070781
Synonyms: response to Bios IIB; response to coenzyme R; response to vitamin B7; response to vitamin H
Parent terms: is a response to vitamin; is a response to nitrogen compound; is a response to oxygen-containing compound
Aspect: biological process
Evidence codes: IEA electronic annotation

Genes annotated directly (1):
- HLCS (holocarboxylase synthetase): involved in, IEA
